# abnormal glycogen homeostasis

Organism: Mus musculus
Source: Mouse Genome Informatics, Mammalian Phenotype annotations of single-gene genotypes

anomaly in the processes involved in the maintenance of an internal equilibrium of glycogen, a readily converted carbohydrate reserve found in most tissues of the body, especially liver and muscle

Genes whose perturbation gives this phenotype (20):
- Prkaa2 (protein kinase, AMP-activated, alpha 2 catalytic subunit): Prkaa2<tm1.1Vio>/Prkaa2<tm1.1Vio> PMID:12511592
- Tbc1d4 (TBC1 domain family, member 4): Tbc1d4<tm1Lex>/Tbc1d4<tm1Lex> PMID:23011063
- Ceacam2 (CEA cell adhesion molecule 2): Ceacam2<tm1Snaj>/Ceacam2<tm1Snaj> PMID:20381490
- Slc2a4 (solute carrier family 2 (facilitated glucose transporter), member 4): Slc2a4<tm1Mch>/Slc2a4<+> PMID:9312184
- Zbtb20 (zinc finger and BTB domain containing 20): Zbtb20<tm1.1Wpjz>/Zbtb20<tm1.1Wpjz> PMID:19273596
- Rraga (Ras-related GTP binding A): Rraga<tm1.1Dmsa>/Rraga<tm1.1Dmsa> PMID:23263183
- Ppp1r3a (protein phosphatase 1, regulatory subunit 3A): Ppp1r3a<tm2Adpr>/Ppp1r3a<tm2Adpr> PMID:18232732; Ppp1r3a<tm2Adpr>/Ppp1r3a<+> PMID:18232732
- Gyg1 (glycogenin 1): Gyg1<tm1a(KOMP)Wtsi>/Gyg1<tm1a(KOMP)Wtsi> PMID:28683291
- Dnajc15 (DnaJ heat shock protein family (Hsp40) member C15): Dnajc15<Gt(RRN226)Byg>/Dnajc15<Gt(RRN226)Byg> PMID:23530063
- Gaa (glucosidase, alpha, acid): Gaa<tm1Vdp>/Gaa<tm1Vdp> PMID:9384603
- Nr1h2 (nuclear receptor subfamily 1, group H, member 2): Nr1h2<tm1.1Nph>/Nr1h2<tm1.1Nph> PMID:19996385
- Cebpa (CCAAT/enhancer binding protein alpha): Cebpa<tm1Gjd>/Cebpa<tm1Gjd> PMID:7652557
- Gsk3b (glycogen synthase kinase 3 beta): Gsk3b<tm1Dral>/Gsk3b<tm1Dral> PMID:15791206
- Ppp1r3c (protein phosphatase 1, regulatory subunit 3C): Ppp1r3c<tm1Ars>/Ppp1r3c<+> PMID:12727934; Ppp1r3c<tm1Adpr>/Ppp1r3c<tm1Adpr> PMID:21552327
- Ubl4a (ubiquitin-like 4A): Ubl4a<tm1.2Arte>/Y PMID:26195787; Ubl4a<tm1.2Arte>/Ubl4a<tm1.2Arte> PMID:26195787
- Gys1 (glycogen synthase 1, muscle): Gys1<tm1.1Arte>/Gys1<tm1.1Arte> PMID:21035757; Gys1<tm1.1Arte>/Gys1<+> PMID:21035757
- Epm2aip1 (EPM2A interacting protein 1): Epm2aip1<Gt(BA0314)Wtsi>/Epm2aip1<Gt(BA0314)Wtsi> PMID:24142699
- Inppl1 (inositol polyphosphate phosphatase-like 1): Phox2a/Inppl1<tm1Ssch>/Inppl1<+> PMID:11343120
- Plaat3 (phospholipase A and acyltransferase 3): Plaat3<tm1.1Hsul>/Plaat3<tm1.1Hsul> PMID:19136964
- Phox2a (paired-like homeobox 2a): Phox2a/Inppl1<tm1Ssch>/Phox2a<+> PMID:11343120

Further genes annotated to more specific terms (113):
cab, Man2c1, Epm2a, Wdfy2, Pex1, Aida, Hmgb1, Lmna, Gys2, Acadvl, Bcs1l, Atxn2, Prkab2, Hsd11b1, Dhtkd1, Ninj2, Nhlrc1, Pdk4, Dgat2, Scg5, Pygm, Gbe1, Crebbp, Whrn, Calr,
Rcn3, Phka1, Ccr5, Pcca, Pygl, Mir92b, Twist2, Eif2ak3, Abcb11, H6pd, Mirc36, Phkb, Gsk3a, Slc37a4, G6pc1, Lpin1, Cd36, Ckm, Osmr, Crtc2, Mgam, Prkag2, Foxo1, Fstl1, Mir122,
Pfkm, Slc30a10, Gnmt, Sc5d, Insr, Mlxipl, Mss51, Acta1, Pex11b, Serac1, Pik3cb, Pitpna, Agl, Cebpb, Hprt1, Cyth3, Gjb1, Lipe, Grb10, Gck, Samd4, Mark3, Adcyap1, Cthrc1, Tub,
Il6st, Fabp3, Adra1b, Prkag3, Rps6ka3, skimp, Plau, Pfkfb2, Fstl3, Gckr, Cav1, Fgf21, Cxadr, Afp, Stk40, Ppara, Irs2, Ppp1r3g, Acacb, Lamp2, Lepr, Pck1, Npy1r, Klf15, Plin5,
Lifr, Pnpla7, Pik3c2g, Mad2l1bp, Ncoa3, Fnip1, Opa3, Pnpla2, Abcg2, Lmod3, Dnajb9, Slu7, Mrap

Identifier: MP:0005438
Parent terms: is a abnormal glucose homeostasis
Child terms with annotated genes: abnormal glycogen catabolism (11); abnormal glycogen level (120)
